Organism: Homo sapiens
Source: Enrichr library PhenGenI Association 2021
Set type: genes mapped to variants associated with a trait
Resource: https://www.ncbi.nlm.nih.gov/gap/phegeni

Genes (63):
- YAE1 (YAE1 maturation factor of ABCE1)
- KIAA1755 (KIAA1755)
- PIWIL4 (piwi like RNA-mediated gene silencing 4)
- RALA (RAS like proto-oncogene A)
- ATXN8OS (ATXN8 opposite strand lncRNA)
- PRIMA1 (proline rich membrane anchor 1)
- LINC01346 (long independently transcribed non-coding RNA 1346)
- RNF144A (ring finger protein 144A)
- TSLP (thymic stromal lymphopoietin)
- IBTKP1 (inhibitor of Bruton tyrosine kinase pseudogene 1)
- GADD45G (growth arrest and DNA damage inducible gamma)
- RPL18P1 (ribosomal protein L18 pseudogene 1)
- SLC25A46 (solute carrier family 25 member 46)
- HNRNPA1L3 (heterogeneous nuclear ribonucleoprotein A1 like 3)
- CELF4 (CUGBP Elav-like family member 4)
- LINC01235 (long independently transcribed non-coding RNA 1235)
- MAPK4 (mitogen-activated protein kinase 4)
- LINC00908 (long independently transcribed non-coding RNA 908)
- TTC9 (tetratricopeptide repeat domain 9)
- SPINK1 (serine peptidase inhibitor Kazal type 1)
- ZNF677 (zinc finger protein 677)
- SLC12A8 (solute carrier family 12 member 8)
- SCAPER (S-phase cyclin A associated protein in the ER)
- NRF1 (nuclear respiratory factor 1)
- HNRNPA1P36 (heterogeneous nuclear ribonucleoprotein A1 pseudogene 36)
- RPL21P112 (ribosomal protein L21 pseudogene 112)
- TOP1 (DNA topoisomerase I)
- UNQ6494
- RPLP0P11 (ribosomal protein lateral stalk subunit P0 pseudogene 11)
- MEMO1P2 (MEMO1 pseudogene 2)
- AMOTL1 (angiomotin like 1)
- TGM2 (transglutaminase 2)
- NKAIN2 (sodium/potassium transporting ATPase interacting 2)
- RPL7P40 (ribosomal protein L7 pseudogene 40)
- C12orf75 (chromosome 12 open reading frame 75)
- ARL2BPP1 (ARF like GTPase 2 binding protein pseudogene 1)
- ABCC4 (ATP binding cassette subfamily C member 4 (PEL blood group))
- RARB (retinoic acid receptor beta)
- JAKMIP2 (janus kinase and microtubule interacting protein 2)
- MTCL1P1 (MTCL1 pseudogene 1)
- TTC39B (tetratricopeptide repeat domain 39B)
- ITGBL1 (integrin subunit beta like 1)
- SLC30A8 (solute carrier family 30 member 8)
- HNRNPA1P4 (heterogeneous nuclear ribonucleoprotein A1 pseudogene 4)
- CASC18 (cancer susceptibility 18)
- CYRIB (CYFIP related Rac1 interactor B)
- SLC25A18 (solute carrier family 25 member 18)
- PSMC1P8 (proteasome 26S subunit, ATPase 1 pseudogene 8)
- LINC02911 (long independently transcribed non-coding RNA 2911)
- SYT4 (synaptotagmin 4)
- MPDZ (multiple PDZ domain crumbs cell polarity complex component)
- EBF1 (EBF transcription factor 1)
- TTC27 (tetratricopeptide repeat domain 27)
- MARK2P11 (MARK2 pseudogene 11)
- LOC101927513 (uncharacterized LOC101927513)
- NDUFV2P1 (NADH:ubiquinone oxidoreductase core subunit V2 pseudogene 1)
- ATP5MC2P2 (ATP5MC2 pseudogene 2)
- BNC2 (basonuclin zinc finger protein 2)
- COLEC10 (collectin subfamily member 10)
- RNA5SP484 (RNA, 5S ribosomal pseudogene 484)
- IL4R (interleukin 4 receptor)
- SMKR1 (small lysine rich protein 1)
- FAM8A6P (family with sequence similarity 8 member A6, pseudogene)

Gene list: Fructose-Bisphosphate Aldolase
